Phenotype: normal spore germination frequency
Species: Schizosaccharomyces pombe
Database: PomBase single-locus phenotype annotations
Description: A cell population phenotype in which spore germination occurs at a normal (i.e. indistinguishable from wild type) frequency.
Identifier: FYPO:0004993
Parent terms: is a cell population phenotype; is a normal phenotype

Genes whose perturbation gives this phenotype (25):
- rad17 (RFC-like checkpoint protein Rad17): rad17delta (deletion, cell growth assay) PMID:15210864
- rdl1 (RAD51D-like protein 1): rdl1delta (deletion, cell growth assay) PMID:25414342
- isp3 (protein isp3): isp3delta (deletion, microscopy) PMID:24623719
- dmc1 (RecA family recombinase DMC1): dmc1delta (deletion, cell growth assay) PMID:15210864
- mcp4 (protein Mcp4/Mug101): mcp4delta (deletion, microscopy) PMID:28011631
- rsv1 (DNA-binding transcription repressor Rsv1): rsv1delta (deletion, cell growth assay) PMID:17927811
- atg7 (activating enzyme Atg7p): atg7-m1 (partial_amino_acid_deletion, Not assayed or wild type, cell growth assay) PMID:26696398
- abo2 (ATPase histone chaperone): abo2delta (deletion, cell growth assay) PMID:26582768
- rlp1 (RecA family ATPase Rlp1): rlp1delta (deletion, cell growth assay) PMID:25414342
- atg1 (autophagy serine/threonine protein kinase Atg1): atg1-m14 (partial_amino_acid_deletion, Not assayed or wild type, cell growth assay) PMID:26696398
- mek1 (meiosis-specific serine/threonine protein kinase): mek1-KD (amino_acid_mutation, Not assayed or wild type, Other) PMID:21084840; mek1-T15A (amino_acid_mutation, Not assayed or wild type, Other) PMID:21084840; mek1delta (deletion, Other) PMID:21084840; 1 more
- cig1 (G1/S-specific B-type cyclin Cig1): cig1delta (deletion, cell growth assay) PMID:30640914
- syb1 (synaptobrevin family receptor): syb1-C98R (amino_acid_mutation, Knockdown, microscopy) PMID:23709180
- cig2 (G1/S-specific B-type cyclin Cig2): cig2delta (deletion, cell growth assay) PMID:30640914
- mus81 (Holliday junction resolvase subunit Mus81): mus81-TATA (amino_acid_mutation, Not assayed or wild type, Other) PMID:21084840; mus81-9myc (fusion_or_chimera, Not assayed or wild type, Other) PMID:21084840
- fml1 (ATP-dependent 3' to 5' DNA helicase): fml1delta (deletion, cell growth assay) PMID:31712578
- mlh1 (MutL family protein Mlh1): mlh1delta (deletion, cell growth assay) PMID:31712578
- msh6 (DNA mismatch repair protein): msh6delta (deletion, cell growth assay) PMID:31712578
- crs1 (cyclin Crs1): crs1delta (deletion, cell growth assay) PMID:30640914
- pka1 (cAMP-dependent protein kinase catalytic subunit Pka1): pka1-T356D (amino_acid_mutation, Not assayed or wild type, microscopy) PMID:15611161
- msh2 (DNA mismatch repair protein): msh2-30 (disruption, Not assayed or wild type, cell growth assay) PMID:31712578
- sws1 (SWIM domain-containing Srs2-interacting protein 1): sws1delta (deletion, cell growth assay) PMID:25414342
- mre11 (Mre11 nuclease): mre11-N122S (amino_acid_mutation, Knockdown, cell growth assay) PMID:19211838; mre11-W215C (amino_acid_mutation, Knockdown, cell growth assay) PMID:19211838
- rsv2 (DNA-binding transcription factor Rsv2): rsv2delta (deletion, cell growth assay) PMID:17927811
- msh3 (DNA mismatch repair protein): msh3delta (deletion, cell growth assay) PMID:31712578
